microRNA set: NONMMUG035243
Species: Mus musculus
Database: miEAA, NPInter precursor

microRNAs (1):
mmu-mir-374b
